Organism: Homo sapiens
Source: Enrichr library Rummagene transcription factors
Set type: gene sets mined from supplementary tables of open-access papers
Resource: https://rummagene.com/

Genes (49):
ADAP1, AKAP13, AMZ1, ANO1, ATP11A, BAG6, BCL2, CAPN2, CCDC116, CDH22, CMTM6, CTNNA1, CYP19A1, EDARADD, EMILIN3, HMGA2, HOXB9, HSD11B2, IGSF9B, KCNH2, KLF2, LIMD2, MARCO, MCF2L, NCOR2,
PEX6, PIK3C2A, PIK3R1, PRDM1, RGS17, RHOQ, SH3BGRL3, SIM1, SLC12A7, SLC17A8, SLC19A1, SLC44A3, SNORC, SRC, TBX4, TNFRSF17, TRAF2, UBE2L3, UBE2L5, UBE3B, UBTF, VWA7, WNK1, ZCCHC14

Gene list: PMC10185556-41467 2023 38439 MOESM3 ESM.xlsx-ST19 MR Results-Nearest Gene NR3C2
Study: PMC10185556
